HP_INCREASED_CD4_CD8_RATIO
Homo sapiens, MSigDB 2026.2.Hs, Human Phenotype Ontology

Increased CD4:CD8 ratio. An abnormal elevation of the relative proportion of CD4+ to CD8+ T cells. []

Exact source: HP:0033221

Members (10):
POMP CD28 ZAP70 RAG2 TNFRSF1B RNU6ATAC DCLRE1C RAG1 CTLA4 DMRT2
